coronary artery morphogenesis (GO:0060982)
Rattus norvegicus, miEAA, GO Annotations indirect mature

microRNAs (6):
rno-miR-150-5p, rno-miR-203a-3p, rno-miR-29a-3p, rno-miR-29b-3p, rno-miR-34a-3p, rno-miR-34a-5p
